# endoderm formation (GO:0001706)

Organism: Drosophila melanogaster
Source: FlyEnrichr library GO Biological Process GeneRIF Predicted zscore
Set type: genes predicted for the term from their co-expression with genes already linked to it

Genes (76):
18w, AGO1, ara, bowl, brk, ci, Cip4, Cirl, CtBP, dally, DCP2, Delta, Dlish, dlp, drl, ds, ec, EcR, ed, Egfr, emc, en, Fas3, fj, fra,
ft, fz2, gbb, Gli, grh, grn, gukh, hbs, hh, hid, ihog, Inx2, Inx3, jing, kug, LanB1, mew, mirr, mth, nkd, noc, Nrg, Nrx-IV, numb, ogre,
pk, PlexB, pon, Psi, ptc, robo2, rols, S, salm, sano, sd, Ser, shg, sinu, tara, TBPH, tkv, Toll-7, Tollo, trn, uif, vn, wg, wnd, Wnt5,
zip
